Gene list: vip
Organism: Homo sapiens
Source: Harmonizome dataset GeneRIF Biological Term Annotations
Set type: biological term
Association: gene-biological term associations from literature-supported statements describing functions of genes
Measurement: association by literature curation
vasoactive intestinal peptide. The protein encoded by this gene belongs to the glucagon family. It stimulates myocardial contractility, causes vasodilation, increases glycogenolysis, lowers arterial blood pressure and relaxes the smooth muscle of trachea, stomach and gall bladder. The protein also acts as an antimicrobial peptide with antibacterial and antifungal activity. Alternative splicing occurs at this locus and two transcript variants encoding distinct isoforms have been identified. [provided by RefSeq, Nov 2014] (NCBI Entrez Gene Database, 7432)

Genes (41):
- TLR4 (toll like receptor 4)
- VIP (vasoactive intestinal peptide)
- PRKCE (protein kinase C epsilon)
- UCN2 (urocortin 2)
- IL10 (interleukin 10)
- CFTR (CF transmembrane conductance regulator)
- MUC2 (mucin 2, oligomeric mucus/gel-forming)
- UCN (urocortin)
- TP53 (tumor protein p53)
- MSN (moesin)
- PTGDR2 (prostaglandin D2 receptor 2)
- FPR2 (formyl peptide receptor 2)
- CRH (corticotropin releasing hormone)
- VIPR1 (vasoactive intestinal peptide receptor 1)
- NPY (neuropeptide Y)
- TGM2 (transglutaminase 2)
- VIPR2 (vasoactive intestinal peptide receptor 2)
- AVP (arginine vasopressin)
- EZR (ezrin)
- ADCYAP1R1 (ADCYAP receptor type I)
- TNF (tumor necrosis factor)
- ITGB2 (integrin subunit beta 2)
- NHERF1 (NHERF family PDZ scaffold protein 1)
- NFKB1 (nuclear factor kappa B subunit 1)
- CCL5 (C-C motif chemokine ligand 5)
- MMP9 (matrix metallopeptidase 9)
- TAC1 (tachykinin precursor 1)
- CALCA (calcitonin related polypeptide alpha)
- IFNG (interferon gamma)
- TLR2 (toll like receptor 2)
- MYCN (MYCN proto-oncogene, bHLH transcription factor)
- TRPV1 (transient receptor potential cation channel subfamily V member 1)
- ATF1 (activating transcription factor 1)
- NOS1 (nitric oxide synthase 1)
- ADCYAP1 (adenylate cyclase activating polypeptide 1)
- RDX (radixin)
- CCL3 (C-C motif chemokine ligand 3)
- SNAP25 (synaptosome associated protein 25)
- CREB1 (cAMP responsive element binding protein 1)
- SPI1 (Spi-1 proto-oncogene)
- UCN3 (urocortin 3)
